Organism: Mus musculus
Source: miEAA, NPInter mature

microRNAs (2):
- mmu-miR-154-5p
- mmu-miR-338-3p

microRNA set: NONMMUG041083
